CYP17A1
Homo sapiens, Harmonizome dataset Pathway Commons Protein-Protein Interactions

cytochrome P450, family 17, subfamily A, polypeptide 1. This gene encodes a member of the cytochrome P450 superfamily of enzymes. The cytochrome P450 proteins are monooxygenases which catalyze many reactions involved in drug metabolism and synthesis of cholesterol, steroids and other lipids. This protein localizes to the endoplasmic reticulum. It has both 17alpha-hydroxylase and 17,20-lyase activities and is a key enzyme in the steroidogenic pathway that produces progestins, mineralocorticoids, glucocorticoids, androgens, and estrogens. Mutations in this gene are associated with isolated steroid-17 alpha-hydroxylase deficiency, 17-alpha-hydroxylase/17,20-lyase deficiency, pseudohermaphroditism, and adrenal hyperplasia. [provided by RefSeq, Jul 2008] (NCBI Entrez Gene Database, 1586)

Link: http://www.ncbi.nlm.nih.gov/gene/1586
Set type: interacting protein
Association: protein-protein associations from low-throughput or high-throughput protein-protein interaction data
Measurement: association by data aggregation

Genes (10):
RPAIN, PRKACA, TIGD7, CDO1, ATP5F1E, BARX1, HSP90AB1, CYB5A, POR, PTPA
